# eumycotic mycetoma

Organism: Mus musculus
Source: Alliance of Genome Resources disease annotations
Evidence codes: IEA electronic annotation

A dermatomycosis that effects skin and subcutaneous tissue located in foot, located in trunk, located in buttocks, located in eyelids, located in lacrimal glands, located in paranasal sinuses, located in mandible, located in scalp, located in neck, located in perineum, or located in testes and has symptom sinus discharge and results in formation of nodules.

Associated genes (1):
- Comt (catechol-O-methyltransferase): implicated via orthology, IEA based on COMT (Hsa)

Identifier: DOID:13078
Synonyms: actinomycetoma; actinomycetomas; eumycetoma; Eumycetomas; Madura Foot; maduromycosis
Parent terms: is a subcutaneous mycosis; is a dermatomycosis; is a nocardiosis; is a Bacterial Skin Diseases
